# Animal Disease Models

Organism: Mus musculus
Source: Rat Genome Database disease ontology annotations
Further genes annotated only to more specific terms: 1234
Evidence codes: EXP inferred from experiment; ISO sequence orthology

Naturally-occurring or experimentally-induced animal diseases with pathological processes analogous to human diseases.

Genes annotated directly (200):
- S100b: ISO from CTD PMID:12888777
- Elp3: ISO from CTD PMID:27811057
- S100a10: ISO from CTD PMID:21682946
- Artn: ISO from CTD PMID:27869817
- Itpr3: ISO from CTD PMID:37047547
- H2bc4: ISO from CTD PMID:27602772
- Tgfbr1: ISO from CTD PMID:27228633
- Bzw2: ISO from CTD PMID:27602772
- Abcb1b: EXP from CTD PMID:27602772
- Mrpl12: ISO from CTD PMID:27602772
- Cnr1 (cannabinoid receptor 1): ISO from CTD PMID:23072421
- Abcb4: ISO from CTD PMID:16472600
- Mapk3: ISO from CTD PMID:27093858
- Aqp4: ISO from CTD PMID:27602772
- Rpl13a: ISO from CTD PMID:27602772
- Timm8a1: EXP from CTD PMID:27602772
- Dmd: ISO from CTD PMID:22795790
- Ttpa: ISO from CTD PMID:11095717
- Hells: ISO from CTD PMID:27602772
- Sfxn1: ISO from CTD PMID:27602772
- Caly: ISO from CTD PMID:30753204
- Stat3: ISO from CTD PMID:25812446
- Rax: ISO from CTD PMID:27941970
- Rpl27a: ISO from CTD PMID:27602772
- Cdh2: ISO from CTD PMID:27811057
- Gfap: ISO from CTD PMID:27093858
- Rangrf: ISO from CTD PMID:27602772
- Hcn1: ISO from CTD PMID:19747469
- Pde6b: ISO from CTD PMID:17213800
- Slc4a7: ISO from CTD PMID:27602772
- Erbb2: ISO from CTD PMID:22302033
- Hk2 (hexokinase 2): ISO from CTD PMID:27602772
- Gata4: ISO from CTD PMID:29394407
- Nphp3: ISO from CTD PMID:12089381
- Smarcc1: ISO from CTD PMID:27602772
- Met: ISO from CTD PMID:32045588
- Ctnnb1: ISO from CTD PMID:29394407
- Cnr2: ISO from CTD PMID:27317300
- Fkbp11: ISO from CTD PMID:27602772
- Slc19a1: ISO from CTD PMID:27602772
- Cldn11: ISO from CTD PMID:25911099
- Aldh5a1: ISO from CTD PMID:29031482
- Agt: ISO from CTD PMID:34796763
- Psen1: ISO from CTD PMID:16651627
- Rock2: ISO from CTD PMID:29394407
- P2rx7: ISO from CTD PMID:27466191
- Gli2: ISO from CTD PMID:27585885
- Vcp: ISO from CTD PMID:25884947
- Tyms: ISO from CTD PMID:27602772
- Rrm1: ISO from CTD PMID:27602772
- Sh3pxd2b: ISO from CTD PMID:28719234
- Wnt11: ISO from CTD PMID:25783350
- Npm3: ISO from CTD PMID:27602772
- Timm10: ISO from CTD PMID:27602772
- Arg1: ISO from CTD PMID:27602772
- Myc: ISO from CTD PMID:27602772
- Atp7a: ISO from CTD PMID:17483305
- Slc15a2: ISO from CTD PMID:27602772
- Gapdh: ISO from CTD PMID:27602772
- Mir219a-1: ISO from CTD PMID:35962723
- Sod1 (superoxide dismutase 1, soluble): ISO from CTD PMID:12586733
- Hk1: ISO from CTD PMID:27602772
- Acsl4: ISO from CTD PMID:27602772
- Fasn: ISO from CTD PMID:27602772
- Vim: ISO from CTD PMID:16831193
- Srr: ISO from CTD PMID:27602772
- Alpl: ISO from CTD PMID:27466191
- Serpine1: ISO from CTD PMID:21051829
- Nop56: ISO from CTD PMID:27602772
- Esr1: ISO from CTD PMID:20962747
- Rhoa: ISO from CTD PMID:25783350
- Eif3e: ISO from CTD PMID:27602772
- Ipo4: ISO from CTD PMID:27602772
- Rrs1: ISO from CTD PMID:27602772
- Dhcr7 (7-dehydrocholesterol reductase): ISO from CTD PMID:29698737
- Lepr: ISO from CTD PMID:35235096
- Top2a: ISO from CTD PMID:27602772
- Cln8: ISO from CTD PMID:22302580
- Gnpnat1: ISO from CTD PMID:27602772
- Axin2 (axin 2): ISO from CTD PMID:29394407
- Rpl36a: ISO from CTD PMID:27602772
- Prkcg: ISO from CTD PMID:27093858
- Kl: ISO from CTD PMID:25550330
- Tg: ISO from CTD PMID:30373627
- Fas: ISO from CTD PMID:22536412
- Xaf1: ISO from CTD PMID:36071497
- Uck2: ISO from CTD PMID:27602772
- Alb: ISO from CTD PMID:16642209
- Nudt21 (nudix hydrolase 21): ISO from CTD PMID:27602772
- Hbb-b1: ISO from CTD PMID:23975182
- Mecp2: ISO from CTD PMID:28592917
- Hbegf (heparin-binding EGF-like growth factor): ISO from CTD PMID:21937979
- Pth: ISO from CTD PMID:30639440
- Nop58: ISO from CTD PMID:27602772
- F7 (coagulation factor VII): ISO from CTD PMID:21127298
- Pign: ISO from CTD PMID:27602772
- Apex1: ISO from CTD PMID:27602772
- Slc4a4: ISO from CTD PMID:27602772
- Ifng: ISO from CTD PMID:16845661
- Fbl: ISO from CTD PMID:27602772
- Gar1: ISO from CTD PMID:27602772
- Nr1h4: ISO from CTD PMID:29142166
- Suclg2: ISO from CTD PMID:27602772
- Pcbd1: ISO from CTD PMID:27602772
- Golm1: ISO from CTD PMID:27602772
- Mapk9: ISO from CTD PMID:27093858
- Tnf: ISO from CTD PMID:27093858
- Abcc6: ISO from CTD PMID:23415960
- Idh2: ISO from CTD PMID:27469509
- Ctu2: ISO from CTD PMID:27811057
- Gpi1: EXP from CTD PMID:27602772
- Lef1: ISO from CTD PMID:27811057
- Mapk1: ISO from CTD PMID:27093858
- Prkn (parkin RBR E3 ubiquitin protein ligase): ISO from CTD PMID:15882845
- Slc29a1: ISO from CTD PMID:27567601
- Mre11a: EXP from CTD PMID:27602772
- Kras: ISO from CTD PMID:26390243
- Nucleolin: ISO from CTD PMID:27602772
- Bdkrb2: ISO from CTD PMID:30685357
- Mx1 (MX dynamin-like GTPase 1): ISO from CTD PMID:36071497
- Mmp9: ISO from CTD PMID:21051829
- Mapk8: ISO from CTD PMID:27093858
- Srm (spermidine synthase): ISO from CTD PMID:27602772
- Ppan: ISO from CTD PMID:27602772
- Col2a1: ISO from CTD PMID:17299831
- Pkd1: ISO from CTD PMID:25877301
- Gart: ISO from CTD PMID:27602772
- Trp53 (transformation related protein 53): EXP from CTD PMID:23873029
- Ahr: ISO from CTD PMID:27869817
- Timp1: ISO from CTD PMID:21051829
- Akt1: ISO from CTD PMID:25658812
- Csrp3: ISO from CTD PMID:27602772
- Shmt1: ISO from CTD PMID:27602772
- Snca (synuclein, alpha): ISO from CTD PMID:21892157
- Xrcc5: ISO from CTD PMID:27602772
- Pim1 (Pim1, proto-oncogene, serine/threonine kinase): ISO from CTD PMID:25812446
- Cct5: ISO from CTD PMID:27602772
- Rpl10a: ISO from CTD PMID:27602772
- Grwd1: ISO from CTD PMID:27602772
- Fos: ISO from CTD PMID:27093858
- Mapt: ISO from CTD PMID:24556215
- Tk1: ISO from CTD PMID:27602772
- Dek: ISO from CTD PMID:27811057
- Snrpg: ISO from CTD PMID:27602772
- Mrps5: ISO from CTD PMID:27602772
- Grin1: ISO from CTD PMID:27093858
- App: ISO from CTD PMID:12746438
- Aif1: ISO from CTD PMID:27093858
- Rpsa: ISO from CTD PMID:27602772
- Aldh18a1: ISO from CTD PMID:27602772
- Rrm2: ISO from CTD PMID:27602772
- Pabpc4: ISO from CTD PMID:27602772
- Mybpc3: ISO from CTD PMID:25566086
- Irak4: ISO from CTD PMID:28003376
- Tcf7l2 (transcription factor 7 like 2, T cell specific, HMG box): ISO from CTD PMID:29394407
- Satb1: ISO from CTD PMID:27602772
- Anp32a: ISO from CTD PMID:27602772
- Hmgb2: ISO from CTD PMID:27602772
- Hnrnpa1: ISO from CTD PMID:27602772
- Hand2: ISO from CTD PMID:29394407
- Lmnb1: ISO from CTD PMID:27602772
- Psat1: ISO from CTD PMID:27602772
- Rcl1 (RNA terminal phosphate cyclase-like 1): ISO from CTD PMID:27602772
- Ipo5: ISO from CTD PMID:27602772
- Xrcc6: ISO from CTD PMID:27602772
- Eno1: ISO from CTD PMID:27602772
- Rfc4: ISO from CTD PMID:27602772
- Atp7b: ISO from CTD PMID:11803042
- Dstn: ISO from CTD PMID:29394407
- Naa10: ISO from CTD PMID:27602772
- Kng1: ISO from CTD PMID:30685357
- Polr1d: ISO from CTD PMID:27602772
- Ctu1: ISO from CTD PMID:27811057
- Tpi1: ISO from CTD PMID:27602772
- Bscl2: ISO from CTD PMID:25462787
- Eif2b1: ISO from CTD PMID:27602772
- Il1b: ISO from CTD PMID:27093858
- Npm1: ISO from CTD PMID:27602772
- Nfe2l2: ISO from CTD PMID:27012417
- Calca: ISO from CTD PMID:27093858
- Tbx20: ISO from CTD PMID:29394407
- Cacna1d: ISO from CTD PMID:26831068
- Il10: ISO from CTD PMID:27580383
- Cln6: ISO from CTD PMID:23789114
- Ifit3: ISO from CTD PMID:36071497
- Csf3: ISO from CTD PMID:27737899
- Nus1: ISO from CTD PMID:33812996
- Rsad2: ISO from CTD PMID:36071497
- Ldha: ISO from CTD PMID:27602772
- Nppb: ISO from CTD PMID:29394407
- Tfam: ISO from CTD PMID:28595911
- Myh6: ISO from CTD PMID:31078745
- Stk39: ISO from CTD PMID:27602772
- Ahcy: ISO from CTD PMID:27602772
- Impdh2: ISO from CTD PMID:27602772
- Tomm40: ISO from CTD PMID:27602772
- Kpna2: ISO from CTD PMID:27602772
- Strbp (spermatid perinuclear RNA binding protein): ISO from CTD PMID:27602772
- H1f10: EXP from CTD PMID:27602772
- Snord22: ISO from CTD PMID:27602772

Identifier: DOID:9006205
Synonyms: Animal Disease Model
Parent terms: is a Animal Diseases
Child terms with annotated genes: Experimental Colitis (72); Experimental Radiation Injuries (28); Experimental Nervous System Autoimmune Disease (192); Experimental Autoimmune Orchitis (4); Experimental Neoplasms (532); Experimental Allergic Asthma (19); Experimental Autoimmune Myocarditis (29); Experimental Arthritis (239); Osteoarthritis, Experimental (19); Experimental Diabetes Mellitus (606); Experimental Autoimmune Uveitis (29); Choroidal Neovascularization, Experimental (3); Experimental Pancreatitis (45); Experimental Seizures (123)
